Organism: Homo sapiens
Source: DisGeNET, all sources
Class: Pathologic Function

Score 0.3 or more (50):
- TGFB1 (transforming growth factor beta 1)
- AGT (angiotensinogen)
- PTGS2 (prostaglandin-endoperoxide synthase 2)
- DCN (decorin)
- PIK3CG (phosphatidylinositol-4,5-bisphosphate 3-kinase catalytic subunit gamma)
- TNF (tumor necrosis factor)
- ANGPT1 (angiopoietin 1)
- HMOX1 (heme oxygenase 1)
- IL1B (interleukin 1 beta)
- LEPR (leptin receptor)
- STAT3 (signal transducer and activator of transcription 3)
- ADCY5 (adenylate cyclase 5)
- ADRA2A (adrenoceptor alpha 2A)
- ADRA2C (adrenoceptor alpha 2C)
- ADRB2 (adrenoceptor beta 2)
- AKT1 (AKT serine/threonine kinase 1)
- ALB (albumin)
- ATM (ATM serine/threonine kinase)
- CCND2 (cyclin D2)
- CHRNA1 (cholinergic receptor nicotinic alpha 1 subunit)
- COL1A1 (collagen type I alpha 1 chain)
- COL1A2 (collagen type I alpha 2 chain)
- COL3A1 (collagen type III alpha 1 chain)
- CSF3 (colony stimulating factor 3)
- CTNNB1 (catenin beta 1)
- CYP19A1 (cytochrome P450 family 19 subfamily A member 1)
- FECH (ferrochelatase)
- GPX4 (glutathione peroxidase 4)
- IL1RN (interleukin 1 receptor antagonist)
- IL4 (interleukin 4)
- KLK1 (kallikrein 1)
- LGALS3 (galectin 3)
- NPR1 (natriuretic peptide receptor 1)
- PDGFB (platelet derived growth factor subunit B)
- MAP2K7 (mitogen-activated protein kinase kinase 7)
- REN (renin)
- SFRP1 (secreted frizzled related protein 1)
- SOD2 (superoxide dismutase 2)
- TAC1 (tachykinin precursor 1)
- THBS1 (thrombospondin 1)
- TLR4 (toll like receptor 4)
- SPHK1 (sphingosine kinase 1)
- ATP6AP2 (ATPase H+ transporting accessory protein 2)
- SLC27A2 (solute carrier family 27 member 2)
- SIRT1 (sirtuin 1)
- THG1L (tRNA-histidine guanylyltransferase 1 like)
- PDGFD (platelet derived growth factor D)
- MIR133A1 (microRNA 133a-1)
- MIR21 (microRNA 21)
- MIR217 (microRNA 217)

Score 0.1 to 0.3 (20):
- CCN2 (cellular communication network factor 2)
- IL13 (interleukin 13)
- AGER (advanced glycosylation end-product specific receptor)
- AGTR1 (angiotensin II receptor type 1)
- RHOA (ras homolog family member A)
- BDKRB1 (bradykinin receptor B1)
- ICAM1 (intercellular adhesion molecule 1)
- AGTR2 (angiotensin II receptor type 2)
- CALR (calreticulin)
- CDKN1B (cyclin dependent kinase inhibitor 1B)
- CYP11B1 (cytochrome P450 family 11 subfamily B member 1)
- LUM (lumican)
- MMP2 (matrix metallopeptidase 2)
- MMP9 (matrix metallopeptidase 9)
- PPARG (peroxisome proliferator activated receptor gamma)
- CCL11 (C-C motif chemokine ligand 11)
- HDAC3 (histone deacetylase 3)
- SOCS3 (suppressor of cytokine signaling 3)
- HDAC4 (histone deacetylase 4)
- COL18A1 (collagen type XVIII alpha 1 chain)

Score below 0.1, mostly text-mined (114):
HFE, KIF21A, IFNG, IL6, SERPINE1, VEGFA, FAS, FASLG, CAV1, MAPK14, CX3CR1, ACE, EDN1, EPO, FGF2, IL10, MBL2, MKI67, NR3C2, CCL2, SPP1, TGFB2, TIMP1, ACTG2, ADORA2A,
AQP2, AQP3, AREG, PHOX2A, ATP7B, CCND1, BMP4, C5, CCNA2, CCNE1, CD14, CDC42, CDK4, CDKN1A, CFTR, CHI3L1, CHIT1, CMA1, CYP1A1, CYP2E1, TYMP, EGFR, EGR1, F2RL1, F3,
FGF7, FHIT, GC, GNA12, GSTM1, GSTP1, GSTT1, HGF, IFNGR1, IGF1, IL5, IL6ST, CXCL8, ITGA3, LOX, LOXL2, MATN2, MCM2, MIF, MMP7, MYCL, NCAM1, NPPB, P2RY6, FURIN,
PDGFRA, PDGFRB, PLA2G5, PON1, PRKCA, PRKCB, PRKCE, MAPK1, MAPK3, RAC1, SERPINB3, CXCL12, SFTPC, SGK1, SPARC, STAT1, TALDO1, TCF3, TGFB3, TGFBR2, TLR5, TP53, VIM, WEE1, WT1,
SSPN, YWHAQ, GREM1, NPHP3, KLF15, GMNN, DCXR, TLR7, WNT4, APOM, PDGFC, FBRS, SMURF2, MIR29A

Disease: Fibrosis
UMLS: C0016059
